# bone disease

Organism: Caenorhabditis elegans
Source: Alliance of Genome Resources disease annotations
Further genes annotated only to more specific terms: 954
Evidence codes: IEA electronic annotation; IMP mutant phenotype

A connective tissue disease that affects the structure or development of bone or causes an impairment of normal bone function.

Associated genes (14):
- C27A7.3 (Ectonucleotide pyrophosphatase/phosphodiesterase C27A7.1;Ectonucleotide pyrophosphatase/phosphodiesterase C27A7.3): marker via orthology, IEA based on ENPP1 (Hsa)
- C45B11.6 (Epoxide hydrolase): implicated via orthology, IEA based on EPHX1 (Hsa)
- dhrr-1 (G_PROTEIN_RECEP_F2_4 domain-containing protein): implicated via orthology, IEA based on GHRHR (Hsa)
- dog-1 (Helicase ATP-binding domain-containing protein): implicated via orthology, IEA based on BRIP1 (Hsa)
- egl-15 (Myoblast growth factor receptor egl-15;receptor protein-tyrosine kinase): implicated, IMP (n1456) PMID:19801543
- enpp-1 (Ectonucleotide pyrophosphatase/phosphodiesterase C27A7.1;NUC domain-containing protein): marker via orthology, IEA based on ENPP1 (Hsa)
- let-756 (Protein let-756): implicated via orthology, IEA based on FGF2 (Hsa)
- mec-6 (Mechanosensory abnormality protein 6): marker via orthology, IEA based on PON1 (Hsa)
- poml-2 (Arylesterase): marker via orthology, IEA based on PON1 (Hsa)
- poml-3 (SMP-30/Gluconolactonase/LRE-like region domain-containing protein): marker via orthology, IEA based on PON1 (Hsa)
- poml-4 (Arylesterase): marker via orthology, IEA based on PON1 (Hsa)
- W01A11.1 (Epoxide hydrolase;Microsomal epoxide hydrolase): implicated via orthology, IEA based on EPHX1 (Hsa)
- zmp-5 (Peptidase metallopeptidase domain-containing protein): marker via orthology, IEA based on MMP13 (Hsa)
- zmp-6 (Peptidase metallopeptidase domain-containing protein): marker via orthology, IEA based on MMP13 (Hsa)

Identifier: DOID:0080001
Synonyms: bone diseases; DISORDER OF BONE; skeletal disease; skeletal disorder
Parent terms: is a musculoskeletal system disease; is a connective tissue disease
Child terms with annotated genes: bone benign neoplasm (24); spinal disease (331); neurodevelopmental disorder with hypotonia, language delay, and skeletal defects with or without seizures (1); bone remodeling disease (157); bone development disease (424); ischemic bone disease (29); bone structure disease (50); bone resorption disease (54); Catel Manzke syndrome (2); primary hypertrophic osteoarthropathy (1); bone inflammation disease (382); arthropathy (380); Metabolic Bone Diseases (105); Joint Dislocations (4); Bone Neoplasms (272); Infectious Bone Diseases (10); Endocrine Bone Diseases (32); Bone Cysts (6); visceral leishmaniasis (5); orbital disease (44)
